Organism: Homo sapiens
Source: Harmonizome dataset Klijn et al., Nat. Biotechnol., 2015 Cell Line Gene Expression Profiles
Set type: cell line
Association: gene-cell line associations by differential expression of gene across cell lines
Measurement: gene expression by RNA-seq

High expression (1637):
NIF3L1 SBDS ATP5F1EP2 FARSB MTRES1 NDUFA6 MVK SYCP2 EFCAB10 C19orf73 AP4M1 FAM185A MCAT DDT DDTL DNAJC30 GTF2H5 TBL2 ATP5MF-PTCD1 PSMC2 RINT1 MMAB MIMS2 AURKA RPP40
ATP5MF EBAG9 PTGR2 COQ3 NSUN5P2 ACY1 C22orf15 ABHD14A-ACY1 UFSP1 AIFM1 LIN7B GSTZ1 ATP5F1E MBLAC1 MEPCE NDUFA5 MTERF3 HOXC6 NSUN5P1 POMT1 LINC01311 MDH2 MAF1 ABHD11 MRPS33
COPS6 TMEM70 ATPSCKMT ZNHIT3 UQCR10 BPHL FTCDNL1 HEBP2 LOC100506753 SLMO2-ATP5E AKR7A2 DLD GNAS PEBP1 TRPT1 BCS1L GNB2 CYP20A1 CAPZB NQO2 LOC148413 CORT NELFCD PRELID3B AKR7L
NDUFB3 SPRYD4 CSTF1 ARFIP2 POLR2K POR RAE1 SNORA59A UBXN8 LINC01011 MIR4658 MORN1 UQCRB TYRO3 RUSC1-AS1 DRG1 EMC2 ZNF789 SNORA72 TUBB1 SBDSP1 STK16 SNRNP25 DNAJC28 MRPS25
PTCD1 VPS52 PPP1R7 FTX PRDX2 ZNF138 RFC2 MTERF2 NDUFAF6 POP7 STX16 ANAPC7 PPFIA3 TMEM63B LINC01003 LOC100289230 FKBPL GPX4 BCDIN3D-AS1 NDUFA1 ALDH2 ATP5PO TMEM186 HCG25 VAPB
EIF2B1 SMDT1 SLC39A7 JPX RAB22A PIH1D2 LDHC CTNNBIP1 SDHD ARF5 TMEM14B FBXO9 LOC401052 NUDT8 GTF2IRD1P1 LRTOMT XRCC6 POP5 POLR3H FARS2 SSU72 DDX59 PUS7 PMPCB MRPL18
FIS1 PSMB1 UQCC4 MGC72080 POLA2 LYSET FRAT1 CPT2 PEX10 TRIAP1 PMS2P5 NDUFAF4 LYRM2 SLC25A5 CPTP ZSCAN16 KMT2E-AS1 MRPL2 SLC35A1 SATL1 ERG28 LOC100505771 RTF2 UQCRC2 BCDIN3D
ORC5 RER1 LOC100506730 TAF11 COX7B MED11 CENPS ALKBH4 MTERF4 ELP4 MUC6 LCT NUP205 SERGEF POLR1C CENPS-CORT SGSM3 MMUT AKR7A3 HTATSF1P2 TMEM60 ATP5MJ FRAT2 ZNF396 SYCP3
MRPL20 PRR34-AS1 MPC1 LOC284600 DBI ECE2 ERCC6L2-AS1 PCMT1 CBY1 TRMU PDAP1 TENT5B CREB3L4 BORCS8 YIPF1 SRD5A1 ETFDH CSTF3 EXOC2 NDUFA12 ASCC2 ANAPC15 HEATR4 UBIAD1 SLC25A4
ACO2 LOC283335 RPL7 TIGD1 MRPS28 LYG1 GUCD1 MRPL13 FH MRPL14 ECI2 AAMP GATD3 EEF1AKMT1 MRPL36 CERS4 NOL7 GLRX5 PPP1R3D FDPS XPNPEP3 C8orf76 TEX56P S100A6 SLC25A1
LOC100506282 HIBCH PLXDC1 IDH3G NDUFV1 FAM217B NSDHL NCDN FBXW9 LSM4 UCHL3 NMRAL1 DNAAF8 MTIF3 SQLE SNORD83B MCEE SNRNP35 C17orf58 SMPDL3A MT-TH NDUFB1 WHR1 PDCD2 NKAP
MRPL37 SWI5 SEPHS2 NANS MCM9 MMEL1 SLC27A5 ZHX1-C8orf76 HILPDA STAG3L4 GTF3C1 CSAD STARD7-AS1 MRS2 MRPL40 CHKB-DT MT-TG TRIM3 OXSM AFMID NUCB2 NDUFB9 PEX3 LINC01004 MARS2
MRTO4 AKAP9 LSM2 MPV17L2 CIAPIN1 PDZD11 ATP5PF PLAC8L1 GSTM3 TSTD3P ZNHIT1 SECTM1 LOC100293704 AFG3L1P RWDD1 RNF39 CENPU MRPS7 PUSL1 FASTKD2 LOC100129534 TMEM223 COX8A HDHD5 UQCC3
SLC16A14 FAIM LRRC75B RBM48 TSC22D3 LOC441242 TRAPPC14 COMMD9 ADCK1 PUS3 HYKK RNF139 LOC100130987 CCDC175 ELOC ALG6 MRPL39 SNHG17 LAMTOR4 THAP5 ASNSD1 CC2D2B ACOT13 SYBU NDUFAB1
EIF4ENIF1 CIRBP-AS1 CINP VPS13D BLOC1S3 TMEM254 SLC25A17 BUD31 GTF3C6 TMEM183BP STPG3-AS1 SEC24B-AS1 SCOC LOC644656 NAPA-AS1 NAPA DNPEP TIMM8B IQCC EIF3K SNRPC PSMA1 SPDYA ZDHHC11 IFT22
CIAO1 PBDC1 PHKG2 EXOSC10 CLN3 UBE2J2 OMA1 HSCB STPG3 KAZALD1 MCTS1 ATP5PB SMPD2 AURKAIP1 TMEM242 CMBL PEX1 MEA1 RGL2 EDARADD DCST1 DHRS11 TSTD1 DPM1 ALDH3B2
MOB4 LOC100505666 SLC25A33 RIOX1 MIR4761 NDUFB10 PTGDR2 TCEA3 TMEM80 CASZ1 MRPL57 PPIL2 TMEM86A KANSL1L EIF4EBP3 TIMM10 YBX2 MOCS3 MRPL16 FAM227B COX6C GIN1 CORO1B NDUFC1 B3GALT6
NMNAT1 GTF2E2 IMMP1L ZNF3 PPP1R10 ZNF433 E4F1 SNHG10 CCT6A2P GON7 MTO1 POLR3B CMTM8 SCO2 PIN4 EIF3E B3GAT2 SNHG11 DCAF13 OTUB1 VPS29 DOP1B TOMM6 PMF1 BUD23
LOC100133315 PLA2G6 LOC100289098 RIOK1 RRP36 TMCO4 ZNF232 DUS4L APTR NSMCE2 PDHX FAHD1 NDUFA2 TRIP13 PRR5-ARHGAP8 MRPS18B BRCC3 MRPL41 LCA5L TRAPPC2B NAAA MPHOSPH6 SULT1A3 COQ6 NDUFB2
SNORA65 SRM UQCRHL CATSPERZ INPP5J MTERF1 EXOC3-AS1 NUDT9 REEP5 SNORA68 PFDN6 PARK7 PDF NIT2 LOC554206 FGFR4 ZBTB45 PSMD3 COPRS MASP2 GMNN POLN CHEK2 GNMT PPA2
ORMDL2 GTF3A CBR3-AS1 GGCT ATG4A LIN7C TPD52 COPS5 C6orf136 LOC100507599 PSMG4 DENR VDAC3 C1orf159 ACSL1 TSACC TM7SF2 TMED9 LOC100652768 SNORA10 BRICD5 COQ7 GPR156 LOC391322 CFAP53
FMC1 TPMT TCP10L SFT2D1 MTFR1 RABIF ACADSB FUNDC2 KRIT1 TGFB3 SLC50A1 INTS11 PRADC1 DNPH1 SAMM50 ISOC1 MRPL34 PIGP DUS1L MT-TR MIR570HG CMC1 OGFRP1 SNORD35B RPE
PRXL2B SEC22A SNRPD3 NACA4P RPS6KB2 PPT1 PAK1IP1 TBC1D31 SMUG1 WRNIP1 SLX1A-SULT1A3 LOC100131347 AP2S1 CCDC34 MT-TK UQCC6 DLAT PPIL3 COG8 FAM133B TMEM141 PRODH MRPL44 E2F8 EI24
PRMT9 TTC16 MRPL51 CISD3 ATP5F1B PNPLA8 NDUFA9 GM2A TYW1 TOP6BL RIDA ERGIC1 SYPL1 SLC35D4 SNORD60 MTCH1 CDPF1 HADH TFAP2C CETN2 CHCHD4 ZBED5-AS1 EOLA2-DT ABCB6 COA6
GGPS1 DDX28 EPB41L4A TMEM106A LSMEM1 LOC100128288 RAD9A COX6B1 NOC2L CIAO3 RANBP9 MTFR2 SLC61A1 ERVK3-1 UTP6 COG5 ZSCAN21 MIR3682 SULT1A1 TIMM21 CHPT1 COA4 ERMARD PMF1-BGLAP ZNF174
INTS8 ABITRAM RIPK1 SETD6 RAB3D DNASE1 UBE2L3 ZBTB9 TMEM254-AS1 IL17RB SMIM7 MIPEPP3 LSM3 MAGOHB IMPDH1 DBF4 DHCR7 ATP6V0D1 ALG8 PMS2P1 CHCHD10 CARD14 GLRX2 MAIP1 PHF5A
CCNE2 TAF6 SF3B5 NDUFV3 DGCR6 DCST2 UQCC5 WDR5B PSMD5 ZDHHC14 GCAT BCYRN1 SNORD52 ADCK2 BANF1 RWDD2A SAR1B TRUB2 SLC25A13 COMT AP1B1 COQ4 CYP51A1 LOC100507501 C18ORF21
MT-CO2 PPP2R5D PROZ CHKA AGTRAP FAXC TDP2 GTSE1-DT LYRM4 TCEAL1 MTOR STAB1 C22orf39 ANKRD46 TOMM20L DAXX RABGEF1 UPRT MT-TW GOT2 S100A14 SDF4 SNORA33 ZNF205-AS1 VPS50
C5orf34 COG7 OLMALINC ACTR6 HBP1 TMEM203 STARD10 HSD17B8 RNF185 SNAPIN TMEM134 UQCRQ WDR70 ATP5MC1 GCNT2 KLRA1P IMP3 HPX SWSAP1 CD9 MCM7 DMAC2L C2orf76 USP18 PSMD10
PHOSPHO2 JAGN1 HSPE1-MOB4 TCTA ENDOG LOC100630923 POLR2H AHSA1 RTN4IP1 UFD1 DHTKD1 CRACR2B NDUFS8 TIMM13 ATP6V1F LRP5L GYG1 SPHAR POLR2G TRMT5 PRKRIP1 FAM111B COX7A2 TATDN1 FOXRED1
ZNF394 BLVRB PPCS TFAP2E TMEM248 ATG5 SMAP1 ZNF600 NIPSNAP3A TESK2 FAM151B TSFM DNAJC2 IER3IP1 CNPY4 DNAL4 LOC153684 GLO1 DPH5 PAXX PEX7 VPS9D1-AS1 HMBS LOC100506518 TIMM44
TTK PNPLA7 TMEM62 CMC4 MYLK4 DND1 DDX49 NDUFB4 CCDC149 IPPK POLR3K SNU13 MRPL54 GSR IFT140 BNIP1 SAYSD1 ZNF622 FLAD1 ELAPOR1 C1orf53 TOMM22 LINC01431 DCXR POLR2J
HID1 CCDC167 C6orf163 FAM120A2P SPDYE3 TMEM14C MRPL17 LOC100505932 RPF2 HSPB1 HINT1 FKBP3 MVD LOC100507557 ZNF44 MED24 FEM1A SYT12 CENPBD1P LOC643387 EID2 SNORD81 MCUR1 MRPL15 SEPSECS-DT
TMEM191A LOC100507424 MIR1227 LINC00115 MRPL21 JTB SCD GRIN1 KIAA0319L MRPS34 LOC100130950 MAPKAPK5 RARS2 DXO PRSS27 DYNLT1 MRM1 ZNF596 MIR3654 METTL25 ZNF137P EBP TVP23A LOC100506634 CCDC152
SLC2A11 COMMD10 PIGX IDI1 EPM2A FA2H NAGA EPN3 CFAP119 PEX11A METTL1 CENPP ELL3 HMOX2 NANOS1 SAP18 EPHX1 REEP6 STRA13 CTDSP1 YAE1 ATP5PD CEP70 ARV1 FAM8A1
STX16-NPEPL1 RMI2 C1QTNF12 TCP1 TESMIN MT-TL2 TMX2 VAMP1 ABCC11 LOC100130093 ANAPC5 JMJD8 ARPC1A SCARNA12 NUDT16L1 STAG3L2 PPP1R35 C10orf95-AS1 NUTF2 ISOC2 MT-TS2 RHBDD3 PEX6 UBE2G2 ING2
TAMM41 POLE2 NPIPB11 SELENOP TTI2 ID2 CSKMT TRMT61B DYNLL1 TMEM187 LRR1 KLHDC2 MPPE1 SDHAF1 COA3 TMEM183A CCDC154 UCK1 ZNF271P ANKRD34A MCCC1 SUSD2 RPS19BP1 TMEM9B ALDH4A1
NCAPH DMC1 RNASEH2A ZNF350 TSG101 CPSF4 NUDT19 UBE4B LOC100272217 PEF1 SNORD139 SLC25A11 ARMC7 PIGW PCCB MAD2L1BP SAC3D1 CCDC125 TMEM179B ST13 MCM3AP-AS1 GGNBP2 GSPT1 GCSH NDUFA8
ZNF599 FAH PRRG4 BBIP1 NSUN5 POMT2 LOC100506538 NDUFB7 GUSB MIR4647 COQ5 PDCD6 MRPL49 WDR83OS MAGIX FBXO24 LOC100652894 RBBP6 DLEC1 ZNF552 REPS1 FBXO25 LINC00852 JMJD4 SPACA9
HSPE1 SLC39A11 ZUP1 PTS C11orf65 TBCC RITA1 PRRG2 GGA1 SRRD SYNGR1 AKT1 DUSP2 PRR34 FBXO6 CDC6 PLEKHF2 NT5C1B-RDH14 ARFGEF3 PILRB ZNF107 SELENOO SNORA50C INO80C ALKBH2
SLC9A3-OT1 SSPOP TIMMDC1 MRPL12 CCT5 S100A5 COQ9 TMEM54 LOC93622 NIPSNAP1 PET100 PRKAG1 ZNF207 GATB PPP2R1A MT-TS1 ALG14 RBX1 PDXDC1 MGC15705 SLC37A4 SMARCE1 NABP2 URAHP ACAT1
HPCA DNASE1L2 SGF29 DERL1 TMED2 RPS12 C2CD2L ATXN7L1 KATNA1 ZNF833P C1orf162 C6orf62 TRAF3IP2 C22orf46P LAMTOR1 SKP1P2 GGT1 CD164 ADAM32 LOC283588 CDH26 TPGS2 ZSCAN5A CLHC1 STUB1
SNHG9 NR2C2AP SETD3 TMEM243 MICOS10 IFT88 SELENBP1 MT-TE ZFYVE21 CLMN L3MBTL2 XBP1 SLC25A10 DHRS7B MIR1204 LTV1 RPL27A ILKAP SNORA2C GCC1 CEBPA PEX11G RAD1 LEAP2 ENPP1
C1GALT1C1 TXNL4A CCNC DAP3 RDH14 RAB17 MAP7 GATC EIF2B4 PPP1CA ZSCAN31 FAM120B LHPP METTL13 ZBTB42 RFC5 ECSIT ORMDL1 POM121C SNORD118 ATP5MG CUL3 ZCWPW1 PFDN4 HSD17B6
TIMM17A RTCA-AS1 SEM1 COPS9 LOC648771 CNPPD1 NRSN2-AS1 ORC3 LOC100128361 ATP5ME FASTKD3 MIR4461 MRPL3 KIAA2013 POLB FANCD2OS SNHG3 GPR160 MICOS13 ATG3 NDUFA6-DT RCC1L MGST2 CRYL1 MFN2
ZNF706 THAP7 YWHAZ PNKD GTPBP10 INTS10 FAAH CATSPER2 LOC100289561 SNORA70 SOD1 HDHD3 C11ORF48 CD24 SIRT3 LOC145837 C9orf152 LOC644794 WASHC5 ASS1 KIF9 PANK1 PRDM10-DT ATP6V1C1 PSMD13
COPZ1 ZNF571 UCP2 RBM28 BEND3 CRSP8P KLB WDR12 UBE2V2 TROAP MIEN1 ENY2 BKGD LINC01278 IMPA2 TIMM9 LOC100652972 MIR1244-1 BAIAP2L1 POLR2C HSBP1L1 RPL36A-HNRNPH2 MMP25 ASB8 ORMDL3
ATP6V1G1 OVOL3 TRNAU1AP OAZ2 ZNF839 IFI27L1 ZNF547 RNF144B SLC2A4 PLA2G4C DNLZ PGLS NDUFS6 PYCR1 SNORD101 TK1 SNORD100 DEXI GTF2IRD1 SNORD102 RBM18 URB1-DT PNRC2 SUCLG1 METTL23
MRPS18A WDR83 DNAAF1 CLN5 MTHFD1 ID2-AS1 CEL SLC25A5-AS1 PGBD2 SSBP1 METTL2B CFAP157 VPS26B NDUFA7 DPAGT1 CYB561 GUK1 SLC35E2A CDK3 CHMP2B TRIM39 ATP6AP1 SLC16A8 ZNF480 SIDT2
EFNA3 ERVK13-1 ATF6B CD302 TSPYL1 RSBN1L CPSF4L MORN2 AFG3L2 LRSAM1 ITGB3BP ECHS1 HPD STARD7 EIF4EBP1 BCAP29 SNORA60 NSMCE4A RASD2 TMEM138 MGC27345 PPP1R11 SMARCB1 DTNBP1 SMIM19
ATP6V1B1 TXNRD2 LSM1 WDR97 ZNF680 EP400P1 THOC1 MRPS12 KPTN DUSP22 OVCA2 SLC26A5 NDUFA13 CAPZA2 PPP1R26-AS1 LINC01089 ARL13A FAM227A ZNF670-ZNF695 SENP8 KRABD3 TMT1A MPV17 SMIM45 OSGEPL1
ZNF688 ATP5MC3 C14orf119 PPIL1 RUSC1 ZNF563 RAB1B GOT1 TFB1M QRSL1 NPPA LOC100128908 RSPH4A SMIM8 PICK1 C8G HSBP1 ZNF467 TMEM50B NAE1 C6orf120 PPP5D1P IDH2 EPHB4 MRPS30
LOC100507419 PPIC IL17RE ZNF791 RABEPK CMC2 ARMC6 RTCB TAPT1 CCT6A3P LINC01128 TBC1D7 EIF2D MEN1 ZFAND2B LOC100294033 DLG3 POP4 MTND2P28 SLC12A7 CCDC73 CHCHD1 ZNF786 DPH1 DESI1
ESRP2 KLHDC3 PIERCE2 AMY2B PEX11B GINS2 AUH HMGCS1 UQCC2 ZNF443 STX17-AS1 SNX3 THOP1 TSEN34 TRPV1 NPEPL1 ZNF777 RANGAP1 SNORA5A LIMK2 FAM3A ALG12 BRF2 ZNF74 TAB1
ZC3HC1 FKBP2 ACAD9 CWC15 RBM20 CYP2R1 ZMAT5 ATP5F1A VDAC1 RPS18 GOLGA7 CFAP221 ZNF613 ANKRD54 HNRNPH2 NCAPH2 ZBTB35 AIF1L PDE8B TMEM120A UQCRBP1 UTP14A PTPN12 MCM3 MRRF
PTDSS1 INTS5 CENPW SLC31A1 TTLL12 EIF3I DRC4 PSMB3 EPOP NPR3 MICOS10-NBL1 CACNA2D2 C2orf72 UBL5 PANK4 KNOP1 ARRDC1 SRRM2-AS1 CASD1 ISCA1 FAM86EP MCRS1 PROX2 NBL1 DANCR
KCNQ4 LINC01176 ENOX2 ETFRF1 MIR4680 LOC100287497 C2orf92 LOC100506679 RPAIN NUDCD2 BTF3L4 SUOX NDUFS3 NOL12 TTC39A THUMPD3-AS1 CHADL RPL30 PEX26 EXD2 RBM4B CFAP70 ATAT1 CCDC117 LOC100287042
GCNT7 NUP50-DT NOP16 KIF4A YIF1A PARS2 IDI2-AS1 CAT RPL22 PSMG2 PILRA STIP1 MRPL58 ZDHHC23 KHDC4 ZNG1A LRRC37B TMCC3 PCAT6 FZD4 AGO4 ARMC10 ACTR5 RNF113A RTL10
PITX1 TPI1P2 PMS2P4 PGP RIPOR3 SNORD69 CATSPERH CCT3 NMRK1 CNFN QRICH2 CCT2 LOC100506469 LOC143188 ADIPOR1 PRDX3 SLC29A1 HAX1 SDSL ADGRV1 UQCRC1 CRADD SLIRP COPB1 WDR38
ADI1 ATP5IF1 SCAF8 RIBC1 YIPF3 TPD52L1 ZBTB22 PGAP3 SNORA7A SLIT1 RPL18A MIR3198-2 HIGD2A SAMD11 ZNF616 NUBP1 TRAPPC5 APRT ARL16 BLOC1S5 STKLD1 CCDC121 TSC22D4 SNORD14A ZNF143
TUFM THOC7 GLMN PDCD4 COMTD1 TMEM256 NRAV CCDC183 SMIM14 ZNF57 TRMT2B NINJ1 MIR4695 ZFYVE19 SPICE1 CAMSAP3 TBC1D10B ICOSLG SYT7 MIR4728 CLUL1 NOPCHAP1 GNPNAT1 NAA80 LOC171391
POLR1H SCIMP EMC3-AS1 BICDL3P LIAT1 CCDC183-AS1 TNPO3 ZSCAN5B PRMT6 TFIP11 FANCD2 FIRRM POLR2E ZNF213-AS1 SLC25A14 BCL7B ATP6V1E1 MALINC1 SNORD50B CYREN SPTBN2 TMEM17 RPGRIP1 SLC25A18 PSMA3
DNHD1 C9orf43 KMT5A TXN2 SNORA3A RETREG2 ST7-OT3 DNAJC19 SLC16A5 HPF1 UBL4A HSP90AB2P LOC100289361 PA2G4 VPS9D1 ZHX1 ZNF442 LYRM7 FKBP4 RAB41 AAAS LSM8 MRPL45 PLEKHF1 AFG1L
MYO19 KMT5B KDM7A-DT TEX264 ARHGAP10 EXOSC6 MARK2 SMIM12 ATP6V0E2 RNF5P1 SNHG20 SSR1 IL17D DNAAF2 RPS13 RAB30-DT HSD17B7 LAMTOR5 SNHG21 LOC100508408 S100A16 MIR25 COX16 SNORA13 SNORD49A
DNAJC24 IRX5 METTL15 TUBA8 AZIN1 MIF PCCA BET1 ELFN2 PGRMC1 ARHGAP44 H2AJ ANKZF1 TRIM27 ORC2 C21orf58 MIF-AS1 MZT1 TRIM52 YPEL1 CLDN4 SLC11A1 CDK11A DDX39A CFAP298
SNORD65 PDZD2 MIR4721 BCKDK C9orf85 RPL21 ZNF320 ZSCAN9 SMIM11 TM2D2 SNORD14B PMCH

Gene set: EVSA-T
